Organism: Homo sapiens
Source: Harmonizome dataset GO Biological Process Annotations
Set type: biological process
Association: gene-biological process associations from curated gene annotations
Measurement: association by literature curation

Genes (18):
- AIFM1 (apoptosis inducing factor mitochondria associated 1)
- APAF1 (apoptotic peptidase activating factor 1)
- BAX (BCL2 associated X, apoptosis regulator)
- BCL2L1 (BCL2 like 1)
- BOK (BCL2 family apoptosis regulator BOK)
- CASP3 (caspase 3)
- CIDEA (cell death inducing DFFA like effector a)
- DFFA (DNA fragmentation factor subunit alpha)
- DLC1 (DLC1 Rho GTPase activating protein)
- FAP (fibroblast activation protein alpha)
- FZD3 (frizzled class receptor 3)
- GCG (glucagon)
- PAK2 (p21 (RAC1) activated kinase 2)
- PTGIS (prostaglandin I2 synthase)
- RFFL (ring finger and FYVE like domain containing E3 ubiquitin protein ligase)
- RNF34 (ring finger protein 34)
- SIRT2 (sirtuin 2)
- TBX5 (T-box transcription factor 5)

Gene set: regulation of execution phase of apoptosis
Any process that modulates the frequency, rate or extent of execution phase of apoptosis. (Gene Ontology, GO_1900117)
Link: http://amigo.geneontology.org/amigo/term/GO:1900117
